Gene set: telomere maintenance (GO:0000723)
Species: Caenorhabditis elegans
Database: WormEnrichr library GO Biological Process 2018
Set type: genes annotated to a Gene Ontology biological process

Genes (13):
- dog-1 (Helicase ATP-binding domain-containing protein)
- cku-80 (ATP-dependent DNA helicase II subunit 2;Ku C-terminal domain-containing protein;Ku_PK_bind domain-containing protein)
- mre-11 (Double-strand break repair protein mre-11)
- ceh-37 (Homeobox domain-containing protein;Homeobox protein ceh-37)
- clk-2 (Telomere length regulation protein clk-2)
- snrp-40.2 (WD_REPEATS_REGION domain-containing protein)
- hus-1 (Checkpoint protein)
- rtel-1 (Regulator of telomere elongation helicase 1 homolog)
- cku-70 (Ku domain-containing protein)
- rpa-1 (putative replication factor A 73 kDa subunit)
- snrp-40.1 (U5 small nuclear ribonucleoprotein 40 kDa protein)
- rad-50 (DNA repair protein rad-50;Zinc-hook domain-containing protein)
- mrt-2 (Cell cycle checkpoint protein RAD1 homolog mrt-2)
